Organism: Homo sapiens
Source: miEAA, TransmiR Transcription factors precursor

microRNAs (77):
hsa-mir-10396a, hsa-mir-10398, hsa-mir-1244-1, hsa-mir-1245a, hsa-mir-1245b, hsa-mir-128-1, hsa-mir-1294, hsa-mir-1302-8, hsa-mir-139, hsa-mir-141, hsa-mir-146a, hsa-mir-151a, hsa-mir-181c, hsa-mir-181d, hsa-mir-200c, hsa-mir-302a, hsa-mir-302b, hsa-mir-302c, hsa-mir-302d, hsa-mir-3120, hsa-mir-3128, hsa-mir-3142, hsa-mir-3155a, hsa-mir-3183, hsa-mir-3198-1,
hsa-mir-3648-2, hsa-mir-3652, hsa-mir-3662, hsa-mir-367, hsa-mir-3675, hsa-mir-3681, hsa-mir-3910-2, hsa-mir-3941, hsa-mir-3975, hsa-mir-422a, hsa-mir-4256, hsa-mir-4278, hsa-mir-4425, hsa-mir-4477b, hsa-mir-4485, hsa-mir-4489, hsa-mir-4493, hsa-mir-4506, hsa-mir-4507, hsa-mir-4511, hsa-mir-4513, hsa-mir-4518, hsa-mir-4526, hsa-mir-4537, hsa-mir-4538,
hsa-mir-4539, hsa-mir-4645, hsa-mir-4655, hsa-mir-4736, hsa-mir-4799, hsa-mir-4801, hsa-mir-492, hsa-mir-5087, hsa-mir-5190, hsa-mir-5194, hsa-mir-548aa-2, hsa-mir-548l, hsa-mir-6083, hsa-mir-612, hsa-mir-619, hsa-mir-6529, hsa-mir-663a, hsa-mir-6752, hsa-mir-6796, hsa-mir-6860, hsa-mir-6871, hsa-mir-6878, hsa-mir-6891, hsa-mir-708, hsa-mir-766,
hsa-mir-7847, hsa-mir-8072

microRNA set: BCL11A
